GO term: mitochondrial transcription factor activity
Species: Xenopus tropicalis
Database: Gene Ontology annotations
Description: Interacting with the mitochondrial promoter DNA to modulate transcription by the mitochondrial RNA polymerase.
Identifier: GO:0034246
Synonyms: mitochondrial polymerase transcription factor activity; mitochondrial RNA polymerase binding promoter specificity activity; mitochondrial RNA polymerase core promoter proximal region sequence-specific DNA binding transcription factor activity; mitochondrial RNA polymerase core promoter sequence-specific DNA binding transcription factor activity; mitochondrial RNA polymerase transcription factor activity, sequence-specific DNA binding; mitochondrial sequence-specific DNA binding transcription factor activity
Parent terms: is a transcription regulator activity
Aspect: molecular function
Evidence codes: IBA biological aspect of ancestor

Genes annotated directly (3):
- tfam (transcription factor A, mitochondrial): enables, IBA
- tfb1m (transcription factor B1, mitochondrial): enables, IBA
- tfb2m (transcription factor B2, mitochondrial): enables, IBA
